# ribonuclease H2 complex

Organism: Dictyostelium discoideum
Source: Gene Ontology annotations
Aspect: cellular component
Evidence codes: IBA biological aspect of ancestor; IEA electronic annotation; ISS sequence or structural similarity

A protein complex that possesses ribonuclease H activity, in which the catalytic subunit is a member of the RNase H2 (or HII) class. For example, in Saccharomyces the complex contains Rnh201p, Rnh202p and Rnh203p.

Genes annotated directly (4):
- DDB_G0270966 (hypothetical protein): part of, IEA; IBA
- DDB_G0277705 (hypothetical protein): part of, IBA
- DDB_G0291416 (hypothetical protein): part of, IEA
- rnaseh2a (RNase H2 subunit A): part of, ISS; IBA

Identifier: GO:0032299
Synonyms: RNase H2 complex
Parent terms: is a intracellular protein-containing complex; is a catalytic complex
